Disease: psoriasis 2
Species: Homo sapiens
Database: Rat Genome Database disease ontology annotations
Description: A psoriasis that has material basis in heterozygous mutation in the CARD14 gene on chromosome 17q25.
Identifier: DOID:0080475
Synonyms: Psoriasis Susceptibility 2; PSORS2
Parent terms: is a psoriasis
Evidence codes: IAGP association of genotype and phenotype; ISS sequence or structural similarity

Genes annotated directly (1):
- CARD14 (caspase recruitment domain family member 14): IAGP from OMIM; IAGP from ClinVar PMID:22421419; IAGP from ClinVar PMID:22521418; 6 more
